Organism: Candida dubliniensis CD36
Source: Gene Ontology annotations
Aspect: molecular function
Evidence codes: IEA electronic annotation

Genes annotated directly (1):
- PDE2: enables, IEA

Further genes annotated to more specific terms (1):
PDE1

GO term: 3',5'-cyclic-nucleotide phosphodiesterase activity
Catalysis of the reaction: a nucleoside 3',5'-cyclic phosphate + H2O = a nucleoside 5'-phosphate.
Identifier: GO:0004114
Synonyms: 3',5' cyclic-nucleotide phosphodiesterase activity
Parent terms: is a cyclic-nucleotide phosphodiesterase activity
Child terms with annotated genes: 3',5'-cyclic-GMP phosphodiesterase activity (1)
